# double-strand break repair via nonhomologous end joining

Organism: Homo sapiens
Source: miEAA, miRPathDB GO Biological process mature

microRNAs (5):
hsa-miR-100-5p, hsa-miR-193b-3p, hsa-miR-34a-5p, hsa-miR-361-5p, hsa-miR-4467
